PMC2923187__F8
Homo sapiens, Harmonizome dataset PFOCR Pathway Figure Associations 2023

Hybrid Models Identified a 12-Gene Signature for Lung Cancer Prognosis and Chemoresponse Prediction (Pathway Figure Optical Character Recognition, )

Study: PMC2923187
Link: https://pfocr.wikipathways.org/figures/PMC2923187__F8.html
Set type: pathway

Genes (27):
- STK24 (serine/threonine kinase 24)
- PDPK1 (3-phosphoinositide dependent protein kinase 1)
- DLC1 (DLC1 Rho GTPase activating protein)
- XPO1 (exportin 1)
- IL1B (interleukin 1 beta)
- RANBP2 (RAN binding protein 2)
- SMPD1 (sphingomyelin phosphodiesterase 1)
- ANP32A (acidic nuclear phosphoprotein 32 family member A)
- AKT1 (AKT serine/threonine kinase 1)
- INS (insulin)
- E2F4 (E2F transcription factor 4)
- TP53 (tumor protein p53)
- ILK (integrin linked kinase)
- EGFR (epidermal growth factor receptor)
- APP (amyloid beta precursor protein)
- IFNG (interferon gamma)
- IGF1 (insulin like growth factor 1)
- KRAS (KRas proto-oncogene, GTPase)
- PMS2 (PMS1 homolog 2, mismatch repair system component)
- ELAVL1 (ELAV like RNA binding protein 1)
- TNF (tumor necrosis factor)
- CCL5 (C-C motif chemokine ligand 5)
- PHB1 (prohibitin 1)
- E2F5 (E2F transcription factor 5)
- EGF (epidermal growth factor)
- PKLR (pyruvate kinase L/R)
- ANP32B (acidic nuclear phosphoprotein 32 family member B)
